brachial plexus lesion
Homo sapiens, Harmonizome dataset DISEASES Text-mining Gene-Disease Association Evidence Scores

A brachial plexus neuropathy characterized by an abnormality, usually caused by disease or trauma, located in the brachial plexus. (Human Disease Ontology, DOID_8443)

Set type: disease
Association: gene-disease associations from automated text-mining of biomedical literature
Measurement: association by text-mining

Genes (17):
KCNK6 SEMA3F IGLL5 SRPX2 CRLF1 SEMA3A GDNF CST7 AMD1 NRP1 WDFY2 GAL CAMP CALCA NF1 BDNF TAC1
